Megestrol Acetate
Homo sapiens, Harmonizome dataset CTD Gene-Chemical Interactions

A steroid ester that has formula C24H32O4. (Chemical Entities of Biological Interest Ontology, CHEBI_6723)

Link: http://ctdbase.org/detail.go?type=chem&acc=D019290
Set type: chemical
Association: gene-chemical associations by manual literature curation
Measurement: association by literature curation

Genes (14):
- ABCB11 (ATP binding cassette subfamily B member 11)
- AHSA1 (activator of HSP90 ATPase activity 1)
- CCT6A (chaperonin containing TCP1 subunit 6A)
- CLDN1 (claudin 1)
- CLDN4 (claudin 4)
- COMT (catechol-O-methyltransferase)
- KRT8 (keratin 8)
- MMP12 (matrix metallopeptidase 12)
- MMP3 (matrix metallopeptidase 3)
- MMP8 (matrix metallopeptidase 8)
- PPIA (peptidylprolyl isomerase A)
- RAB6A (RAB6A, member RAS oncogene family)
- SF3A3 (splicing factor 3a subunit 3)
- SLC22A2 (solute carrier family 22 member 2)
